Phenotype: blood vessel congestion
Species: Mus musculus
Database: Mouse Genome Informatics, Mammalian Phenotype annotations of single-gene genotypes
Description: obstruction of the normal flux of blood within the blood vessel network
Identifier: MP:0000255
Parent terms: is a abnormal blood vessel morphology
Child terms with annotated genes: artery occlusion (1); venoocclusion (6); visceral vascular congestion (42); brain vascular congestion (3)

Genes whose perturbation gives this phenotype (18):
- Tspan12 (tetraspanin 12): Tspan12<tm1Wye>/Tspan12<tm1Wye> PMID:19837033
- Setd2 (SET domain containing 2): Setd2<tm1Zhch>/Setd2<tm1Zhch> PMID:20133625
- Jun (Jun proto-oncogene, AP-1 transcription factor subunit): Jun<tm1Wag>/Jun<tm1Wag> PMID:8371760
- Col5a2 (collagen, type V, alpha 2): Col5a2<tm1.2Dgr>/Col5a2<tm1.2Dgr> PMID:25987251
- Ndp (Norrie disease (pseudoglioma) (human)): Ndp<tm1Lex>/Ndp<tm1Lex> PMID:19837033; Ndp<tm1Lex>/Y PMID:19837033
- Sos1 (SOS Ras/Rac guanine nucleotide exchange factor 1): Sos1<tm1Dlb>/Sos1<tm1Dlb> PMID:9030684
- Spta1 (spectrin alpha, erythrocytic 1): Spta1<sph-ha>/Spta1<sph-ha> PMID:8355480
- Pros1 (protein S (alpha)): Pros1<tm1.2Grl>/Pros1<tm1.2Grl> PMID:19729839
- Pik3ca (phosphatidylinositol-4,5-bisphosphate 3-kinase catalytic subunit alpha): Pik3ca<tm1Nbm>/Pik3ca<tm1Nbm> PMID:15687236
- Edn2 (endothelin 2): Edn2<tm1Ywa>/Edn2<tm1Ywa> PMID:24763822
- Gbe1 (1,4-alpha-glucan branching enzyme 1): Gbe1<m1Yty>/Gbe1<m1Yty> PMID:21075835
- Gys1 (glycogen synthase 1, muscle): Gys1<Gt(OST33395)Lex>/Gys1<Gt(OST33395)Lex> PMID:15282316
- Th (tyrosine hydroxylase): Th<tm1Rpa>/Th<tm1Rpa> PMID:7715703; Th<tm2Rpa>/Th<tm2Rpa> PMID:7715703
- Bcar1 (breast cancer anti-estrogen resistance 1): Bcar1<tm1Hhi>/Bcar1<tm1Hhi> PMID:9697697
- Phox2b (paired-like homeobox 2b): Phox2b<tm1Jbr>/Phox2b<tm1Jbr> PMID:10736201
- Nf1 (neurofibromin 1): Nf1<tm1Fcr>/Nf1<tm1Fcr> PMID:7926784
- Lrp5 (low density lipoprotein receptor-related protein 5): Lrp5<Gt(OST164883)Lex>/Lrp5<Gt(OST164883)Lex> PMID:19837033
- Cbs (cystathionine beta-synthase): Cbs<tm1Unc>/Cbs<+> PMID:25016930

Further genes annotated to more specific terms (45):
Aplnr, Slc14a2, Rap1gds1, Slit3, Shc1, Ldb3, Lif, Tfap2b, Nos3, Plg, Cxcr4, Clec1b, Serpinc1, Bag5, Trex1, Abca3, Ace2, Dnm1l, Morf4l1, Ccn3, Epha3, Mecom, Runx2, Pecam1, Pnpla2,
Pdlim7, Flvcr2, Myh10, Abca5, Apela, Kras, Tmem38b, Gnmt, Cfh, Epas1, Pikfyve, Ptger4, Erg, Casz1, Hey2, Adipoq, Scn5a, Ptgis, Lpl, Abca12
